Organism: Mus musculus
Source: CellMarker 2.0
Tissue: Spinal cord
Condition: normal

Marker genes (2):
- Cdk1 (cyclin dependent kinase 1): review (PMID 34132743)
- Mki67 (antigen identified by monoclonal antibody Ki 67): review (PMID 34132743)

Cell type: Dividing cell, Spinal cord
Papers: Single-cell analysis of the cellular heterogeneity and interactions in the injured mouse spinal cord. The Journal of experimental medicine 2021 (PMID 34132743)
